# asparaginase activity

Organism: Aspergillus nidulans FGSC A4
Source: Gene Ontology annotations
Aspect: molecular function
Evidence codes: IBA biological aspect of ancestor; IEA electronic annotation

Catalysis of the reaction: L-asparagine + H2O = L-aspartate + NH4+.

Genes annotated directly (2):
- ANIA_08169 (protein apnA): enables, IBA; IEA
- ANIA_00300 (asparaginase ahrA): enables, IBA; IEA

Identifier: GO:0004067
Parent terms: is a amidase activity
